GO term: sno(s)RNA-containing ribonucleoprotein complex
Species: Bos taurus
Database: Gene Ontology annotations
Description: A ribonucleoprotein complex that contains an RNA molecule of the snoRNA family and associated proteins. Many are involved in a step of processing of rRNA molecules: cleavage, 2'-O-methylation, or pseudouridylation, but other RNA types can be targets as well. The majority fall into one of two classes, box C/D type or box H/ACA type, which are conserved across eukaryotes and archaea. Other members include the telomerase RNA and the ribonuclease MRP RNA.
Identifier: GO:0005732
Parent terms: is a ribonucleoprotein complex
Child terms with annotated genes: ribonuclease MRP complex (12); box H/ACA RNP complex (2); box C/D RNP complex (5)
Aspect: cellular component
Evidence codes: IBA biological aspect of ancestor; IEA electronic annotation

Genes annotated directly (1):
- LOC107132243 (U6 snRNA-associated Sm-like protein LSm6): part of, IBA

Genes annotated directly: part of, IEA (4):
NOP58, NAF1, MPHOSPH10, NOP56

Further genes annotated to more specific terms (17):
FBL, GAR1, NHP2, POP1, POP4, POP5, POP7, RMP24, RMP64, RMRP, RPP25, RPP25L, RPP30, RPP38, RPP40, RRP9, SNU13
